Borrelia hermsii: curated Gene Ontology annotations
Source: UniProt-GOA
Evidence codes: ISS sequence or structural similarity

NAD binding (molecular function, GO:0051287)
- gap (Glyceraldehyde-3-phosphate dehydrogenase): enables, ISS

glyceraldehyde-3-phosphate dehydrogenase (NAD+) (phosphorylating) activity (molecular function, GO:0004365)
- gap: enables, ISS

cell outer membrane (cellular component, GO:0009279)
- vsp22 (Variable small protein 22): located in, ISS
- vsp13 (Variable small protein 13): located in, ISS
- vlp5 (Variable large protein 5): located in, ISS
- vsp24 (Variable small protein 24): located in, ISS
- vlp15 (Variable large protein 15/16): located in, ISS
- vsp2 (Variable small protein 2): located in, ISS
- vlp18 (Variable large protein 18): located in, ISS
- vsp6 (Variable small protein 6): located in, ISS
- vsp3 (Variable small protein 3): located in, ISS
- vsp8 (Variable small protein 8): located in, ISS
- vlp4 (Variable large protein 4): located in, ISS
- vlp17 (Variable large protein 17): located in, ISS
- vlp9 (Variable large protein 9): located in, ISS
- vlp14 (Variable large protein 14): located in, ISS
- vsp11 (Variable small protein 11): located in, ISS
- vlp10 (Variable large protein 10): located in, ISS
- vlp12 (Variable large protein 12): located in, ISS
- vlp19 (Variable large protein 19): located in, ISS
- vlp23 (Variable large protein 23): located in, ISS
- vsp1 (Variable small protein 1): located in, ISS
- vlp25 (Variable large protein 25): located in, ISS
